Organism: Homo sapiens
Source: Enrichr library Enrichr Users Contributed Lists 2020
Set type: gene lists contributed by users
Resource: https://maayanlab.cloud/Enrichr

Up-regulated or higher (169):
ABCB9, ABCC3, ABCD3, ABCG2, ABCG8, ABHD6, ACACB, ACOT1, ACOT2, ACOT6, ACOT8, ACOX1, ACSF2, ACSF3, ACSL1, ACSL5, ACSS2, ADAM11, ALDH3A2, ANGPTL4, ANKRD9, ANXA2, ANXA2P2, AQP8, ARHGEF9,
ARL4A, ATP9A, CACNG7, CALN1, CATSPER2, CBFA2T3, CCDC171, CD36, CDKN1A, CERKL, CHCHD6, CHKB, CHRNA2, CLSTN3, COL4A1, COL4A2, CPOX, CPT2, CRAT, CSPG5, CSRP3, CTSE, DAB1, DCAF12L1, DCAF12L2,
DECR1, DECR2, DHRS4, DHRS4L1, DHRS4L2, DHRS7B, DUSP8, ECH1, ECI1, ECI2, EGLN3, EHHADH, ELMOD3, ELOVL5, ENTPD5, EPHX1, ESRRG, EXD1, FABP1, FBP2, FBXO31, FITM1, FITM2, GAL3ST1, GNAI1,
GRPEL2, GSTM4, GSTT2, GSTT2B, HACL1, HADHA, HMGCL, HR, HSD17B11, HSD17B4, HSDL2, HSPB1, IBA57, KRT23, LAD1, LGALS4, LIPE, LONP2, LPCAT3, ME1, MGLL, MOGAT1, MRAP, MTNR1A, NCEH1,
NECTIN2, NEURL2, NLRP12, NRP2, NT5E, NTRK1, OPLAH, OSBPL3, PAQR7, PCTP, PDZK1IP1, PDZRN3, PEG3, PEX11A, PEX16, PGRMC2, PKNOX2, PLA2G6, PLBD1, PLIN2, PLIN5, PLTP, PMM1, PSD4, PTPRS,
PXMP4, RARRES1, RETSAT, RNF144A, ROGDI, RTN4, RUFY4, SALL4, SEMA5B, SERINC2, SH3PXD2A, SIGMAR1, SLC16A11, SLC16A13, SLC25A20, SLC25A30, SLC25A34, SLC25A42, SLC27A1, SLC35F1, SLC35F2, SLC39A5, SLC52A1, SLC52A2, SLC6A16,
SMAGP, SNHG11, SPON2, TEN1, TENM3, TLR5, TMEM64, TMEM98, TNK2, UCK1, UCP2, UGT1A10, UGT1A7, UGT1A8, UGT1A9, VAC14, VNN1, VWA8, WDR73

Gene set: Fatp2 Male
